stage 2 neuroblast
Drosophila melanogaster, Alliance of Genome Resources curated wild-type expression

A neuroblast delaminating in the second wave of neuroblast delamination from the ventral neuroectoderm. This stage begins in embryonic stage 9 ending in stage 10, and the neuroblasts primarily delaminate into the intermediate column (Doe, 1992).

Identifier: FBbt:00001383
Parent terms: is a neuroblast
Child terms with annotated genes: neuroblast NB1-2 (13); neuroblast NB2-2 (9); neuroblast NB4-2 (11); neuroblast NB6-2 (13); neuroblast NB7-2 (15)

Genes expressed here (6):
- ase (asense): (embryonic stage, immunohistochemistry) PMID:8565817; (embryonic stage, RNA in situ) PMID:8565817
- dan (distal antenna): (embryonic stage 10, RNA in situ) PMID:15162514; (embryonic stage 9, immunohistochemistry) PMID:15162514; 2 more
- ey (eyeless): (embryonic stage 9, RNA in situ) PMID:10903173; (embryonic stage 10, RNA in situ) PMID:10903173
- hb (hunchback): (embryonic stage 10, in situ reporter) PMID:22033538; (embryonic stage 8, protein expression) PMID:11025227; 3 more
- hkb (huckebein): (embryonic stage 9, RNA in situ) PMID:11071757
- nerfin-1 (nervous fingers 1): (embryonic stage 7, RNA in situ) PMID:11025227; (embryonic stage 9, in situ reporter) PMID:19056518; 2 more

Further genes annotated to more specific terms (24):
run mid vnd NetB eve jumu unc-4 gsb-n sd Dbx klu D Lim3 en NetA exex unpg ind vg mirr tup cas HGTX svp
